GO term: 1-acylglycerophosphocholine O-acyltransferase activity
Species: Rattus norvegicus
Database: Gene Ontology annotations
Description: Catalysis of the reaction: 1-acyl-sn-glycero-3-phosphocholine + acyl-CoA = phosphatidylcholine + CoA.
Identifier: GO:0047184
Parent terms: is a acyltransferase activity, transferring groups other than amino-acyl groups
Aspect: molecular function
Evidence codes: IBA biological aspect of ancestor; IDA direct assay; IEA electronic annotation; ISO sequence orthology; ISS sequence or structural similarity

Genes annotated directly (9):
- Lpcat1 (lysophosphatidylcholine acyltransferase 1): enables, IDA PMID:16864775; IEA; ISS; ISO
- Lpcat2 (lysophosphatidylcholine acyltransferase 2): enables, IEA; ISS; ISO
- Lpcat2b (lysophosphatidylcholine acyltransferase 2b): enables, IEA
- Lpcat3 (lysophosphatidylcholine acyltransferase 3): enables, IEA; ISS; IBA; ISO
- Lpcat4 (lysophosphatidylcholine acyltransferase 4): enables, IEA; ISO
- Mboat1 (membrane bound glycerophospholipid O-acyltransferase 1): enables, ISO
- Mboat2 (membrane bound glycerophospholipid O-acyltransferase 2): enables, IEA; ISS; ISO
- Prdx6 (peroxiredoxin 6): enables, IDA PMID:26830860; IEA; ISO
- Tafazzin (tafazzin, phospholipid-lysophospholipid transacylase): enables, IBA; IEA; ISO
